RPS5 (Homo sapiens): relations recorded in curated interaction databases

RPS5 interacts with AAR2 (BioGRID) [PMID 28515276]; ABT1 (BioGRID) [PMID 33961781]; ACE2 (BioGRID) [PMID 36057605]; ACO2 (BioGRID) [PMID 27684187]; ACTC1 (BioGRID) [PMID 30890647]; ADRB2 (BioGRID) [PMID 23798571]; AGO1 (IntAct) [PMID 17932509]; AGO2 (IntAct) [PMID 17932509]; AGO4 (IntAct/BioGRID) [PMID 19167051]; ANLN (BioGRID) [PMID 31586073]; AR (BioGRID) [PMID 32814769]; ARHGAP24 (BioGRID) [PMID 36168627]; ARK2N (BioGRID) [PMID 35831314]; ARL10 (BioGRID) [PMID 35844135]; ARNT (BioGRID) [PMID 27684187]; ASXL1 (BioGRID) [PMID 36180891]; ATF1 (BioGRID) [PMID 25192599]; ATG13 (BioGRID) [PMID 35271311]; ATG4B (BioGRID) [PMID 35271311]; ATP6V1B2 (BioGRID) [PMID 22939629]; ATXN1 (IntAct) [PMID 32814053]; AURKA (BioGRID) [PMID 23443559]; AURKB (BioGRID) [PMID 31586073]; BAG1 (BioGRID) [PMID 34428256]; BAP1 (BioGRID) [PMID 35446349].
RPS5 interacts with BIRC3 (BioGRID) [PMID 30948266]; BMI1 (IntAct) [PMID 34316702]; BRCA1 (BioGRID) [PMID 26831064]; BRD4 (BioGRID) [PMID 31239290]; BTF3 (BioGRID) [PMID 33644029]; BTRC (BioGRID) [PMID 36199071]; BYSL (BioGRID) [PMID 35271311]; C1QBP (BioGRID) [PMID 35831314]; CA9 (BioGRID) [PMID 23181366]; CAND1 (IntAct/BioGRID) [PMID 21145461]; CANX (BioGRID) [PMID 26344197]; CAPRIN1 (BioGRID) [PMID 35271311]; CAPZB (BioGRID) [PMID 35271311]; CCNF (BioGRID) [PMID 33729478, 36114006]; CDC73 (BioGRID) [PMID 27462432]; CDK2 (BioGRID) [PMID 21319273]; CDK7 (BioGRID) [PMID 36042349]; CDK9 (BioGRID) [PMID 26209609, 27684187]; CFTR (IntAct) [PMID 29924966]; CHD3 (BioGRID) [PMID 28977666]; CHD4 (BioGRID) [PMID 28977666]; CHMP4C (BioGRID) [PMID 31586073]; CIC (BioGRID) [PMID 29844126]; CIT (BioGRID) [PMID 31586073]; CLGN (BioGRID) [PMID 26344197].
RPS5 interacts with COPE (BioGRID) [PMID 27684187]; CRK (BioGRID) [PMID 19380743]; CRY1 (IntAct) [PMID 23133559]; CSNK2A1 (BioGRID) [PMID 35271311]; CSNK2A2 (BioGRID) [PMID 35271311]; CTBP1 (IntAct) [PMID 31041561]; CTCF (BioGRID) [PMID 30459231, 35271311]; CTNNB1 (BioGRID) [PMID 27684187]; CUL1 (IntAct/BioGRID) [PMID 21145461]; CUL3 (IntAct/BioGRID) [PMID 21145461, 35563538]; CUL5 (IntAct/BioGRID) [PMID 21145461]; CUL7 (BioGRID) [PMID 24711643]; CYLD (BioGRID) [PMID 27591049]; DDRGK1 (BioGRID) [PMID 32807901]; DDX21 (BioGRID) [PMID 33961781]; DDX3X (BioGRID) [PMID 35831314]; DDX6 (BioGRID) [PMID 35271311]; DHX9 (BioGRID) [PMID 22939629]; DNAJC2 (BioGRID) [PMID 35271311]; DOT1L (BioGRID) [PMID 35850772]; DUX4 (BioGRID) [PMID 26816005]; DYNC1H1 (BioGRID) [PMID 22863883]; DYNC1I2 (BioGRID) [PMID 22863883]; DYNC1LI2 (BioGRID) [PMID 22863883]; DYNLL1 (BioGRID) [PMID 22863883].
RPS5 interacts with E2F1 (BIND) [PMID 12808131]; E2F4 (BioGRID) [PMID 35253629]; ECT2 (BioGRID) [PMID 31586073]; EEF1A1 (BioGRID) [PMID 22939629, 26344197]; EEF2 (BioGRID) [PMID 22939629]; EFTUD2 (BioGRID) [PMID 28515276]; EIF2A (BioGRID) [PMID 22863883]; EIF2S3 (BioGRID) [PMID 35271311]; EIF3B (BioGRID) [PMID 35271311]; EIF3CL (BioGRID) [PMID 22863883]; EIF3G (BioGRID) [PMID 35271311]; EIF3L (BioGRID) [PMID 22863883]; EIF4B (BioGRID) [PMID 29228324]; EIF6 (BioGRID) [PMID 22939629]; EMC9 (BioGRID) [PMID 35271311]; ENY2 (BioGRID) [PMID 35271311]; ESR1 (IntAct) [PMID 25604459]; EZH2 (BioGRID) [PMID 36517590]; FANCD2 (BioGRID) [PMID 31180492]; FAU (IntAct) [PMID 25901680, 29143818]; FBL (BioGRID) [PMID 22939629, 26344197]; FBP1 (BioGRID) [PMID 32041737]; FBXO6 (BioGRID) [PMID 22268729]; FBXW7 (BioGRID) [PMID 33658012]; FGF13 (BioGRID) [PMID 33961781].
RPS5 interacts with FGF17 (BioGRID) [PMID 33961781]; FGFBP1 (BioGRID) [PMID 33961781]; FN1 (BioGRID) [PMID 19738201]; FOXA1 (BioGRID) [PMID 27926873]; FUS (BioGRID) [PMID 25192599]; FZR1 (BioGRID) [PMID 33306668]; G3BP1 (IntAct/BioGRID) [PMID 34901782, 35271311]; G3BP2 (BioGRID) [PMID 35271311]; GABARAP (IntAct) [PMID 20562859]; GABARAPL1 (IntAct) [PMID 20562859]; GABARAPL2 (IntAct) [PMID 20562859]; GAN (BioGRID) [PMID 26460568]; GFM2 (BioGRID) [PMID 26344197]; GNL3 (BioGRID) [PMID 22939629, 26344197]; GPC1 (BioGRID) [PMID 27576135]; GRB2 (IntAct) [PMID 12577067]; GSPT1 (BioGRID) [PMID 35271311]; H1-1 (IntAct/BioGRID) [PMID 26186194, 28514442, 33961781]; H1-2 (BioGRID) [PMID 33961781]; H1-3 (BioGRID) [PMID 33961781]; H1-4 (BioGRID) [PMID 33961781]; H1-5 (BioGRID) [PMID 33961781]; H1-6 (IntAct/BioGRID) [PMID 28514442, 33961781]; H1-7 (BioGRID) [PMID 33961781]; H2AB2 (BioGRID) [PMID 33961781].
RPS5 interacts with H2AB3 (BioGRID) [PMID 33961781]; H2AC11 (BioGRID) [PMID 33961781]; H2AC13 (BioGRID) [PMID 33961781]; H2AC15 (BioGRID) [PMID 33961781]; H2AC16 (BioGRID) [PMID 33961781]; H2AC17 (BioGRID) [PMID 33961781]; H2AX (IntAct/BioGRID) [PMID 28514442, 33961781]; H4C1 (BioGRID) [PMID 30804502]; H4C11 (BioGRID) [PMID 30804502]; H4C12 (BioGRID) [PMID 30804502]; H4C13 (BioGRID) [PMID 30804502]; H4C14 (BioGRID) [PMID 30804502]; H4C15 (BioGRID) [PMID 30804502]; H4C16 (BioGRID) [PMID 30804502]; H4C2 (BioGRID) [PMID 30804502]; H4C3 (BioGRID) [PMID 30804502]; H4C4 (BioGRID) [PMID 30804502]; H4C5 (BioGRID) [PMID 30804502]; H4C6 (BioGRID) [PMID 30804502]; H4C8 (BioGRID) [PMID 30804502]; H4C9 (BioGRID) [PMID 30804502]; HBS1L (BioGRID) [PMID 26344197]; HDAC4 (BioGRID) [PMID 27684187]; HDAC6 (BioGRID) [PMID 26643866, 35676659]; HEXIM1 (BioGRID) [PMID 29845934].
RPS5 interacts with HEY1 (BioGRID) [PMID 27129302]; HMGB1 (IntAct/BioGRID) [PMID 29721183]; HNF4A (BIND) [PMID 14988562]; HNRNPA1 (BioGRID) [PMID 22939629]; HNRNPK (BioGRID) [PMID 26344197]; HNRNPM (BioGRID) [PMID 22939629]; HNRNPU (IntAct/BioGRID) [PMID 26496610]; HSPA1A (BioGRID) [PMID 32687490]; HSPA1B (BioGRID) [PMID 32687490]; HSPA7 (BioGRID) [PMID 32687490]; HSPA8 (BioGRID) [PMID 32687490]; HTT (IntAct) [PMID 32814053]; IKBKG (IntAct) [PMID 14743216]; ILF3 (BioGRID) [PMID 35271311]; INS (BioGRID) [PMID 32457219]; ITFG1 (BioGRID) [PMID 25437307]; ITGA4 (BioGRID) [PMID 22623428]; JAK3 (BIND) [PMID 7559633]; JPH3 (IntAct) [PMID 32814053]; JUN (IntAct) [PMID 25609649]; KIF14 (BioGRID) [PMID 31586073]; KIF20A (BioGRID) [PMID 31586073]; KIF23 (BioGRID) [PMID 31586073]; KLF15 (IntAct/BioGRID) [PMID 35140242]; KLF16 (IntAct/BioGRID) [PMID 35140242].
RPS5 interacts with KLF4 (IntAct/BioGRID) [PMID 35140242]; KLF5 (IntAct/BioGRID) [PMID 35140242]; KLF8 (IntAct/BioGRID) [PMID 35140242]; KRR1 (BioGRID) [PMID 26344197, 33961781]; L1TD1 (IntAct) [PMID 25702638]; LARP1 (BioGRID) [PMID 22863883]; LARP7 (BioGRID) [PMID 29845934]; LIN28A (BioGRID) [PMID 33961781]; LIN28B (BioGRID) [PMID 33961781]; LLPH (BioGRID) [PMID 33961781]; LRRC59 (BioGRID) [PMID 32788342]; LRRK2 (IntAct) [PMID 24725412, 31046837]; LUCAT1 (BioGRID) [PMID 30690837]; MAGEA3 (BioGRID) [PMID 31267705]; MAP1LC3B (BioGRID) [PMID 33545068]; MAP3K14 (IntAct) [PMID 14743216]; MAPT (IntAct) [PMID 26269332, 35063084]; MAX (BIND) [PMID 12808131]; MCM2 (BioGRID) [PMID 25963833]; MDM2 (BioGRID) [PMID 30244831]; MEPCE (BioGRID) [PMID 29845934]; METAP2 (BioGRID) [PMID 35271311]; METTL14 (IntAct/BioGRID) [PMID 29507755]; MEX3C (IntAct) [PMID 22863774]; MKI67 (IntAct/BioGRID) [PMID 26949251].
RPS5 interacts with MLH1 (IntAct) [PMID 20706999]; MOSPD2 (IntAct) [PMID 29858488]; MOV10 (BioGRID) [PMID 22658674]; MRPL11 (BioGRID) [PMID 26344197]; MRPL22 (BioGRID) [PMID 26344197]; MRPL24 (BioGRID) [PMID 26344197]; MRPL3 (BioGRID) [PMID 26344197]; MRPS10 (BioGRID) [PMID 26344197]; MSH2 (BioGRID) [PMID 26344197]; MSX2 (BioGRID) [PMID 35356984]; MYC (BIND/BioGRID) [PMID 12808131, 29467282, 35013218, 36424410]; MYCBP2 (IntAct/BioGRID) [PMID 21653829]; MYCN (BioGRID) [PMID 35013218]; NAT10 (BioGRID) [PMID 26344197]; NCAPD2 (BioGRID) [PMID 22863883]; NCAPD3 (IntAct) [PMID 29028794]; NCAPH (BioGRID) [PMID 35271311]; NCBP1 (IntAct) [PMID 32960270]; NCL (BioGRID) [PMID 22939629]; NEIL1 (BioGRID) [PMID 33961781]; NEK4 (IntAct/BioGRID) [PMID 25798074]; NF2 (BioGRID) [PMID 26549023]; NFKB2 (IntAct) [PMID 14743216]; NFX1 (BioGRID) [PMID 31059266]; NOL12 (IntAct/BioGRID) [PMID 26186194, 28514442].
RPS5 interacts with NOL6 (BioGRID) [PMID 26344197]; NOP2 (BioGRID) [PMID 22939629]; NOP56 (BioGRID) [PMID 22939629]; NPM1 (IntAct/BioGRID) [PMID 23402259, 26496610, 35271311]; NR2C2 (BioGRID) [PMID 30463901]; NTRK1 (BioGRID) [PMID 25921289]; NUDCD2 (BioGRID) [PMID 32665550]; NXF1 (BioGRID) [PMID 22658674]; PAGE4 (BioGRID) [PMID 32698014]; PAK4 (IntAct) [PMID 29100370]; PAN2 (BioGRID) [PMID 23398456]; PHB1 (BioGRID) [PMID 27025967]; PIAS1 (BioGRID) [PMID 34537242]; PIH1D1 (BioGRID) [PMID 28515276]; PIK3R2 (BioGRID) [PMID 19380743]; PLEKHA4 (BioGRID) [PMID 31091453]; PNO1 (BioGRID) [PMID 22863883]; POLR1A (BioGRID) [PMID 26344197]; POLR1B (BioGRID) [PMID 26344197]; POLR2B (BioGRID) [PMID 26344197]; POLR2E (BioGRID) [PMID 26344197]; POLR3A (BioGRID) [PMID 26344197]; PPM1B (BioGRID) [PMID 37506885]; PPP1CC (BioGRID) [PMID 30344098]; PRC1 (BioGRID) [PMID 31586073].
RPS5 interacts with PRKN (BioGRID) [PMID 32929329, 35256949, 35509820]; PRNP (BioGRID) [PMID 36543142]; PRPF8 (BioGRID) [PMID 28515276]; PRR3 (BioGRID) [PMID 33961781]; PRUNE2 (BioGRID) [PMID 22863883]; PSMD9 (BioGRID) [PMID 34077860]; PSPC1 (BioGRID) [PMID 35271311]; PTEN (BioGRID) [PMID 31685992]; PURG (BioGRID) [PMID 33961781]; PYM1 (BioGRID) [PMID 22863883]; RAB4A (BioGRID) [PMID 37232246]; RACK1 (IntAct/BioGRID) [PMID 22863883, 25901680, 29143818, 35271311]; RAD21 (BioGRID) [PMID 22145905]; RARA (BioGRID) [PMID 23402259, 26496610, 35271311]; RBM14 (BioGRID) [PMID 22939629]; RBM42 (BioGRID) [PMID 35271311]; RBM45 (IntAct/BioGRID) [PMID 26979993]; RBM8A (BioGRID) [PMID 35271311]; RBX1 (BioGRID) [PMID 30349055]; RC3H1 (BioGRID) [PMID 26170170, 30209976]; RC3H2 (BioGRID) [PMID 30209976]; RCHY1 (BioGRID) [PMID 34091597]; RECQL4 (BioGRID) [PMID 29229926]; RELB (IntAct) [PMID 14743216]; RICTOR (BioGRID) [PMID 21045808].
RPS5 interacts with RIN3 (IntAct/BioGRID) [PMID 32552912]; RIOK1 (BioGRID) [PMID 21081503]; RNF113A (BioGRID) [PMID 35819319]; RNPS1 (BioGRID) [PMID 35831314]; RPA1 (BioGRID) [PMID 24332808]; RPA2 (BioGRID) [PMID 24332808]; RPA3 (BioGRID) [PMID 24332808]; RPL10 (IntAct/BioGRID) [PMID 26344197, 26496610]; RPL10A (IntAct/BioGRID) [PMID 22939629, 25901680, 26344197, 29143818]; RPL10L (IntAct/BioGRID) [PMID 22939629, 25901680, 29143818]; RPL11 (IntAct/BioGRID) [PMID 22939629, 25901680, 26344197, 29143818, 35271311]; RPL12 (BioGRID) [PMID 22939629, 26344197]; RPL13 (IntAct/BioGRID) [PMID 25901680, 26344197, 29143818]; RPL13A (IntAct/BioGRID) [PMID 25901680, 26344197, 29143818]; RPL14 (IntAct/BioGRID) [PMID 22939629, 25901680, 26344197, 29143818]; RPL15 (IntAct/BioGRID) [PMID 22939629, 25901680, 26344197, 29143818]; RPL17 (IntAct/BioGRID) [PMID 22939629, 25901680, 26344197, 29143818]; RPL18 (IntAct/BioGRID) [PMID 22939629, 25901680, 26344197, 29143818]; RPL18A (IntAct/BioGRID) [PMID 22939629, 25901680, 26344197, 29143818]; RPL19 (IntAct/BioGRID) [PMID 22939629, 25901680, 26344197, 29143818, 33961781, 35271311]; RPL21 (IntAct/BioGRID) [PMID 22939629, 25901680, 26344197, 29143818]; RPL22 (IntAct/BioGRID) [PMID 25901680, 26344197, 29143818]; RPL23 (IntAct/BioGRID) [PMID 22939629, 25901680, 26344197, 29143818]; RPL23A (IntAct/BioGRID) [PMID 22939629, 25901680, 26344197, 29143818, 33961781]; RPL23AP32 (BioGRID) [PMID 33961781].
RPS5 interacts with RPL24 (IntAct/BioGRID) [PMID 22939629, 25901680, 26344197, 29143818]; RPL26 (IntAct/BioGRID) [PMID 25901680, 26344197, 29143818, 33961781]; RPL26L1 (BioGRID) [PMID 33961781]; RPL27 (IntAct/BioGRID) [PMID 25901680, 26344197, 29143818]; RPL27A (IntAct/BioGRID) [PMID 25901680, 26344197, 29143818]; RPL28 (IntAct) [PMID 25901680, 29143818]; RPL29 (IntAct) [PMID 25901680, 29143818]; RPL3 (IntAct/BioGRID) [PMID 25901680, 26344197, 29143818, 33961781]; RPL30 (IntAct/BioGRID) [PMID 22939629, 25901680, 26344197, 29143818]; RPL31 (IntAct/BioGRID) [PMID 22939629, 25901680, 26344197, 29143818, 33961781]; RPL32 (IntAct) [PMID 25901680, 29143818]; RPL34 (IntAct) [PMID 25901680, 29143818]; RPL35 (IntAct/BioGRID) [PMID 25901680, 26344197, 29143818, 33961781]; RPL35A (IntAct/BioGRID) [PMID 25901680, 26344197, 29143818]; RPL36 (IntAct/BioGRID) [PMID 25901680, 26344197, 29143818]; RPL36A (IntAct) [PMID 25901680, 29143818]; RPL37 (IntAct) [PMID 25901680, 29143818]; RPL37A (IntAct/BioGRID) [PMID 22939629, 25901680, 26344197, 29143818]; RPL38 (IntAct/BioGRID) [PMID 25901680, 26344197, 29143818]; RPL39 (IntAct) [PMID 25901680, 29143818]; RPL4 (IntAct/BioGRID) [PMID 22939629, 25901680, 26344197, 29143818, 35271311]; RPL41 (IntAct) [PMID 25901680, 29143818]; RPL5 (IntAct/BioGRID) [PMID 22939629, 25901680, 26344197, 29143818, 35271311]; RPL6 (IntAct/BioGRID) [PMID 22939629, 25901680, 26344197, 29143818]; RPL7 (IntAct/BioGRID) [PMID 22939629, 25901680, 26344197, 29143818].
RPS5 interacts with RPL7A (IntAct/BioGRID) [PMID 22939629, 25901680, 26344197, 29143818, 33961781]; RPL8 (IntAct/BioGRID) [PMID 25901680, 26344197, 29143818]; RPL9 (IntAct/BioGRID) [PMID 22939629, 25901680, 26344197, 29143818]; RPL9P7 (IntAct/BioGRID) [PMID 22939629, 25901680, 26344197, 29143818]; RPL9P8 (IntAct/BioGRID) [PMID 22939629, 25901680, 26344197, 29143818]; RPLP0 (BioGRID) [PMID 22939629, 26344197]; RPLP0P6 (BioGRID) [PMID 22939629]; RPLP1 (BioGRID) [PMID 22939629, 26344197]; RPLP2 (BioGRID) [PMID 22939629, 26344197]; RPS10 (IntAct/BioGRID) [PMID 22863883, 25901680, 26344197, 29143818, 33961781, 35831314]; RPS11 (IntAct/BioGRID) [PMID 22939629, 25901680, 26344197, 29143818, 35271311]; RPS12 (IntAct/BioGRID) [PMID 22863883, 22939629, 26344197, 29143818]; RPS13 (IntAct/BioGRID) [PMID 22863883, 22939629, 25901680, 26344197, 29143818]; RPS14 (IntAct/BioGRID) [PMID 22863883, 22939629, 25901680, 26344197, 29143818, 30021884 and 1 more]; RPS15 (IntAct/BioGRID) [PMID 25901680, 26344197, 29143818, 35831314]; RPS15A (IntAct/BioGRID) [PMID 22863883, 22939629, 25901680, 26344197, 29143818, 35831314]; RPS16 (IntAct/BioGRID) [PMID 22863883, 22939629, 25901680, 26344197, 29143818, 35271311]; RPS17 (IntAct/BioGRID) [PMID 25901680, 29143818, 35831314]; RPS18 (IntAct/BioGRID) [PMID 22863883, 25901680, 26344197, 29143818]; RPS19 (IntAct/BioGRID) [PMID 22863883, 22939629, 25901680, 26344197, 29143818, 33961781 and 1 more]; RPS2 (IntAct/BioGRID) [PMID 22863883, 22939629, 25901680, 26186194, 26344197, 28514442 and 3 more]; RPS20 (IntAct/BioGRID) [PMID 22863883, 25901680, 26344197, 29143818, 35831314]; RPS21 (IntAct/BioGRID) [PMID 22863883, 22939629, 25901680, 29143818]; RPS23 (IntAct/BioGRID) [PMID 22863883, 22939629, 25901680, 26344197, 29143818, 35831314]; RPS24 (IntAct/BioGRID) [PMID 22863883, 22939629, 25901680, 29143818].
RPS5 interacts with RPS25 (IntAct/BioGRID) [PMID 22863883, 25901680, 26344197, 29143818, 30021884, 35831314]; RPS26 (IntAct/BioGRID) [PMID 22863883, 22939629, 25901680, 26344197, 29143818]; RPS27 (IntAct/BioGRID) [PMID 22863883, 25901680, 29143818, 35831314]; RPS27A (IntAct/BioGRID) [PMID 22939629, 25901680, 26344197, 29143818]; RPS28 (IntAct/BioGRID) [PMID 22863883, 25901680, 29143818, 30021884]; RPS29 (IntAct/BioGRID) [PMID 22863883, 25901680, 29143818]; RPS3 (IntAct/BioGRID) [PMID 22863883, 22939629, 25901680, 26344197, 29143818, 33961781 and 1 more]; RPS3A (IntAct/BioGRID) [PMID 22863883, 22939629, 25901680, 26344197, 29143818, 33961781 and 1 more]; RPS4X (IntAct/BioGRID) [PMID 6188845, 22863883, 22939629, 25901680, 26344197, 29143818]; RPS6 (IntAct/BioGRID) [PMID 22863883, 22939629, 25901680, 26344197, 29143818, 33961781 and 1 more]; RPS6KB2 (BioGRID) [PMID 25324306]; RPS7 (IntAct/BioGRID) [PMID 22863883, 22939629, 25901680, 26344197, 29143818, 35831314]; RPS8 (IntAct/BioGRID) [PMID 22863883, 22939629, 25901680, 26344197, 29143818, 33961781]; RPS9 (IntAct/BioGRID) [PMID 22863883, 25901680, 26344197, 29143818, 33961781, 35831314]; RPSA (IntAct/BioGRID) [PMID 22863883, 22939629, 25901680, 26344197, 29143818, 33961781 and 1 more]; RPSA2 (BioGRID) [PMID 33961781]; RRP1B (IntAct) [PMID 20926688]; RRP7A (BioGRID) [PMID 26344197]; RRS1 (IntAct/BioGRID) [PMID 28514442, 33961781]; RSL1D1 (BioGRID) [PMID 33961781]; SEC61A1 (BioGRID) [PMID 26344197]; SEC61B (BioGRID) [PMID 35271311]; SEC63 (BioGRID) [PMID 26344197]; SENP2 (BioGRID) [PMID 29969578]; SIRT6 (BioGRID) [PMID 34244565].
RPS5 interacts with SIRT7 (BioGRID) [PMID 22586326]; SLC25A1 (BioGRID) [PMID 26344197]; SMURF1 (BioGRID) [PMID 23184937]; SNAI1 (BioGRID) [PMID 29331416]; SNRNP70 (BioGRID) [PMID 29802200]; SNRPA1 (BioGRID) [PMID 22939629]; SNU13 (BioGRID) [PMID 22939629]; SPDL1 (BioGRID) [PMID 26344197, 30258100]; SPOP (BioGRID) [PMID 32905556]; SQSTM1 (BioGRID) [PMID 30581152]; SRP19 (BioGRID) [PMID 35271311]; SRP72 (BioGRID) [PMID 35271311]; SRP9 (BioGRID) [PMID 35271311]; SRRM1 (BioGRID) [PMID 16159877]; SRRM2 (BioGRID) [PMID 16159877]; SRSF5 (BioGRID) [PMID 33961781]; SRSF6 (BioGRID) [PMID 33961781]; SSB (BioGRID) [PMID 35271311]; STIP1 (BioGRID) [PMID 33239621]; SURF6 (BioGRID) [PMID 33961781]; TAF1 (BIND) [PMID 12808131]; TBK1 (IntAct) [PMID 14743216]; TFCP2 (BioGRID) [PMID 31501420]; TGFB1 (BioGRID) [PMID 27684187]; THAP3 (BioGRID) [PMID 33961781].
RPS5 interacts with TIPARP (BioGRID) [PMID 35439318]; TNFAIP8L1 (BioGRID) [PMID 35152003]; TOP2A (BioGRID) [PMID 35271311]; TPT1 (IntAct) [PMID 27607350]; TRIM23 (BioGRID) [PMID 35844135]; TRIM25 (IntAct) [PMID 22810585]; TRIM31 (BioGRID) [PMID 34650049]; TRIM37 (BioGRID) [PMID 33194618]; TRIM67 (BioGRID) [PMID 36215168]; TSR1 (BioGRID) [PMID 22863883, 35271311]; TUFM (BioGRID) [PMID 22939629, 26344197]; UBA52 (IntAct/BioGRID) [PMID 25901680, 26344197, 29143818]; UBB (BioGRID) [PMID 26344197]; UBC (BioGRID) [PMID 26344197]; UBL4A (BioGRID) [PMID 23246001]; UFL1 (BioGRID) [PMID 32807901]; UTP23 (BioGRID) [PMID 33961781]; VCAM1 (IntAct/BioGRID) [PMID 19738201, 22623428]; VHL (BioGRID) [PMID 21942715]; WDR36 (BioGRID) [PMID 26344197]; WDR5 (BioGRID) [PMID 33022573]; WDR77 (BioGRID) [PMID 28977470]; WWP2 (BioGRID) [PMID 31048545]; XPO1 (BioGRID) [PMID 26673895]; YAP1 (BioGRID) [PMID 31501420].
RPS5 interacts with YBX2 (BioGRID) [PMID 33961781]; ZBTB38 (BioGRID) [PMID 29490077]; ZC3H18 (BioGRID) [PMID 29298432]; ZCRB1 (IntAct/BioGRID) [PMID 28514442, 33961781]; ZFP36L2 (BioGRID) [PMID 29449217]; ZNF346 (BioGRID) [PMID 33961781]; ZNF668 (BioGRID) [PMID 33961781]; ZRANB1 (BioGRID) [PMID 35944360].
RPS5 is in a complex with FAU (IntAct/CORUM) [PMID 14681386, 14681455, 15883184, 25901680, 30075139]; RACK1 (IntAct) [PMID 14681455, 25901680, 30075139]; RNA18S5 (IntAct) [PMID 14681455, 25901680, 30075139]; RPL10 (CORUM) [PMID 14681386]; RPL10A (CORUM) [PMID 14681386]; RPL11 (CORUM) [PMID 14681386]; RPL12 (CORUM) [PMID 14681386]; RPL13 (CORUM) [PMID 14681386]; RPL13A (CORUM) [PMID 14681386]; RPL14 (CORUM) [PMID 14681386]; RPL15 (CORUM) [PMID 14681386]; RPL17 (CORUM) [PMID 14681386]; RPL18 (CORUM) [PMID 14681386]; RPL18A (CORUM) [PMID 14681386]; RPL19 (CORUM) [PMID 14681386]; RPL21 (CORUM) [PMID 14681386]; RPL22 (CORUM) [PMID 14681386]; RPL23 (CORUM) [PMID 14681386]; RPL23A (CORUM) [PMID 14681386]; RPL24 (CORUM) [PMID 14681386]; RPL26 (CORUM) [PMID 14681386]; RPL27 (CORUM) [PMID 14681386]; RPL27A (CORUM) [PMID 14681386]; RPL28 (CORUM) [PMID 14681386]; RPL29 (CORUM) [PMID 14681386].
RPS5 is in a complex with RPL3 (CORUM) [PMID 14681386]; RPL30 (CORUM) [PMID 14681386]; RPL31 (CORUM) [PMID 14681386]; RPL32 (CORUM) [PMID 14681386]; RPL34 (CORUM) [PMID 14681386]; RPL35 (CORUM) [PMID 14681386]; RPL35A (CORUM) [PMID 14681386]; RPL36 (CORUM) [PMID 14681386]; RPL36A (CORUM) [PMID 14681386]; RPL37 (CORUM) [PMID 14681386]; RPL37A (CORUM) [PMID 14681386]; RPL38 (CORUM) [PMID 14681386]; RPL39 (CORUM) [PMID 14681386]; RPL4 (CORUM) [PMID 14681386]; RPL41 (CORUM) [PMID 14681386]; RPL5 (CORUM) [PMID 14681386]; RPL6 (CORUM) [PMID 14681386]; RPL7 (CORUM) [PMID 14681386]; RPL7A (CORUM) [PMID 14681386]; RPL8 (CORUM) [PMID 14681386]; RPL9 (CORUM) [PMID 14681386]; RPL9P7 (CORUM) [PMID 14681386]; RPL9P8 (CORUM) [PMID 14681386]; RPLP0 (CORUM) [PMID 14681386]; RPLP1 (CORUM) [PMID 14681386].
RPS5 is in a complex with RPLP2 (CORUM) [PMID 14681386]; RPS10 (IntAct/CORUM) [PMID 14681386, 14681455, 15883184, 25901680, 30075139]; RPS11 (IntAct/CORUM) [PMID 14681386, 14681455, 15883184, 25901680, 30075139]; RPS12 (IntAct/CORUM) [PMID 14681386, 14681455, 15883184, 25901680, 30075139]; RPS13 (IntAct/CORUM) [PMID 14681386, 14681455, 15883184, 25901680, 30075139]; RPS14 (IntAct/CORUM) [PMID 14681386, 14681455, 15883184, 25901680, 30075139]; RPS15 (IntAct/CORUM) [PMID 14681386, 14681455, 15883184, 25901680, 30075139]; RPS15A (IntAct/CORUM) [PMID 14681386, 14681455, 15883184, 25901680, 30075139]; RPS16 (IntAct/CORUM) [PMID 14681386, 14681455, 15883184, 25901680, 30075139]; RPS17 (IntAct/CORUM) [PMID 14681386, 14681455, 15883184, 25901680, 30075139]; RPS18 (IntAct/CORUM) [PMID 14681386, 14681455, 15883184, 25901680, 30075139]; RPS19 (IntAct/CORUM) [PMID 14681386, 14681455, 15883184, 25901680, 30075139]; RPS2 (IntAct/CORUM) [PMID 14681386, 14681455, 15883184, 25901680, 30075139]; RPS20 (IntAct/CORUM) [PMID 14681386, 14681455, 15883184, 25901680, 30075139]; RPS21 (IntAct/CORUM) [PMID 14681386, 14681455, 15883184, 25901680, 30075139]; RPS23 (IntAct/CORUM) [PMID 14681386, 14681455, 15883184, 25901680, 30075139]; RPS24 (IntAct/CORUM) [PMID 14681386, 14681455, 15883184, 25901680, 30075139]; RPS25 (IntAct/CORUM) [PMID 14681386, 14681455, 15883184, 25901680, 30075139]; RPS26 (IntAct/CORUM) [PMID 14681386, 14681455, 15883184, 25901680, 30075139]; RPS27 (CORUM) [PMID 14681386]; RPS27A (IntAct/CORUM) [PMID 14681386, 14681455, 15883184, 25901680, 30075139]; RPS28 (IntAct/CORUM) [PMID 14681386, 14681455, 15883184, 25901680, 30075139]; RPS29 (IntAct/CORUM) [PMID 14681386, 14681455, 15883184, 25901680, 30075139]; RPS3 (IntAct/CORUM) [PMID 14681386, 14681455, 15883184, 25901680, 30075139]; RPS3A (IntAct/CORUM) [PMID 14681386, 14681455, 15883184, 25901680, 30075139].
RPS5 is in a complex with RPS4X (CORUM) [PMID 14681386, 15883184]; RPS4Y1 (CORUM) [PMID 14681386]; RPS6 (IntAct/CORUM) [PMID 14681386, 14681455, 15883184, 25901680, 30075139]; RPS7 (IntAct/CORUM) [PMID 14681386, 14681455, 15883184, 25901680, 30075139]; RPS8 (IntAct/CORUM) [PMID 14681386, 14681455, 15883184, 25901680, 30075139]; RPS9 (IntAct/CORUM) [PMID 14681386, 14681455, 15883184, 25901680, 30075139]; RPSA (IntAct/CORUM) [PMID 14681386, 14681455, 15883184, 25901680, 30075139]; UBA52 (CORUM) [PMID 14681386].